Organism: Danio rerio
Source: Alliance of Genome Resources disease annotations
Evidence codes: IEA electronic annotation

Associated genes (1):
- rbl2 (retinoblastoma-like 2 (p130)): implicated via orthology, IEA based on RBL2 (Hsa)

Disease: Brunet-Wagner neurodevelopmental syndrome
An autosomal recessive intellectual developmental disorder characterized by infantile hypotonia and severely impaired development affecting both motor and cognitive skills that has material basis in homozygous or compound heterozygous mutation in the RBL2 gene on chromosome 16q12.
Identifier: DOID:0061126
Synonyms: BRUWAG
Parent terms: is a autosomal recessive intellectual developmental disorder; is a syndrome; is a Muscle Hypotonia
